# HAUS8

Organism: Homo sapiens
Source: miEAA, miRTarBase mature

microRNAs (35):
hsa-miR-548ah-5p hsa-miR-106a-5p hsa-miR-519d-3p hsa-miR-5590-3p hsa-miR-520b-3p hsa-miR-302b-3p hsa-miR-302e hsa-miR-106b-5p hsa-miR-142-5p hsa-miR-5697 hsa-miR-26b-5p hsa-miR-20b-5p hsa-miR-193b-3p hsa-miR-1297 hsa-miR-526b-3p hsa-miR-410-3p hsa-miR-3609 hsa-miR-340-5p hsa-miR-20a-5p hsa-miR-4465 hsa-miR-26a-5p hsa-miR-520e-3p hsa-miR-520a-3p hsa-miR-93-5p hsa-miR-4796-3p
hsa-miR-302a-3p hsa-miR-373-3p hsa-miR-372-3p hsa-miR-302c-3p hsa-miR-222-3p hsa-miR-302d-3p hsa-miR-520c-3p hsa-miR-7158-5p hsa-miR-17-5p hsa-miR-520d-3p
